meiotic recombination checkpoint signaling
Canis lupus familiaris, Gene Ontology annotations

A signaling process that contributes to a meiotic recombination checkpoint, that acts during late prophase I (pachytene) and prevents segregation of homologous chromosomes until recombination is completed, ensuring proper distribution of the genetic material to the gametes.

Identifier: GO:0051598
Synonyms: meiotic recombination checkpoint; pachytene checkpoint; signal transduction involved in meiotic recombination checkpoint
Parent terms: is a meiotic cell cycle checkpoint signaling; is a negative regulation of meiotic nuclear division
Aspect: biological process
Evidence codes: IBA biological aspect of ancestor; IEA electronic annotation; ISS sequence or structural similarity

Genes annotated directly (4):
- HORMAD1 (HORMA domain containing 1): involved in, IBA; IEA; ISS
- HORMAD2 (HORMA domain containing 2): involved in, IBA
- RAD1 (RAD1 checkpoint DNA exonuclease): involved in, IEA
- TRIP13 (thyroid hormone receptor interactor 13): involved in, IBA; IEA
